Disease: Ritscher-Schinzel syndrome 1
Species: Xenopus tropicalis
Database: Alliance of Genome Resources disease annotations
Description: A Ritscher-Schinzel syndrome that has material basis in homozygous mutation in the KIAA0196 gene on chromosome 8q24.
Identifier: DOID:0060571
Synonyms: RTSC1
Parent terms: is a autosomal recessive disease; is a Ritscher-Schinzel syndrome
Evidence codes: IEA electronic annotation

Associated genes (1):
- washc5 (WASH complex subunit 5): implicated via orthology, IEA based on WASHC5 (Hsa)
